Relations of Homo sapiens ZDHHC1 in curated interaction databases, through Pathway Commons

ZDHHC1 interacts with CYSRT1 (IntAct/BioGRID) [PMID 32296183]; DDI2 (IntAct/BioGRID) [PMID 28514442, 33961781]; GOPC (IntAct/BioGRID) [PMID 32296183]; KRT31 (IntAct/BioGRID) [PMID 32296183]; KRT34 (IntAct/BioGRID) [PMID 32296183]; KRT83 (IntAct/BioGRID) [PMID 32296183]; KRTAP1-1 (IntAct/BioGRID) [PMID 32296183]; KRTAP1-3 (IntAct/BioGRID) [PMID 32296183]; KRTAP10-8 (IntAct/BioGRID) [PMID 32296183]; KRTAP12-2 (IntAct/BioGRID) [PMID 32296183]; KRTAP12-3 (IntAct/BioGRID) [PMID 32296183]; KRTAP17-1 (IntAct/BioGRID) [PMID 32296183]; KRTAP2-3 (BioGRID) [PMID 32296183]; KRTAP2-4 (IntAct/BioGRID) [PMID 32296183]; KRTAP9-2 (IntAct/BioGRID) [PMID 32296183]; LGR4 (IntAct/BioGRID) [PMID 28514442, 33961781]; MDFI (IntAct/BioGRID) [PMID 32296183]; MTA2 (IntAct/BioGRID) [PMID 28514442]; NBPF19 (BioGRID) [PMID 32296183]; NOTCH2NLA (BioGRID) [PMID 32296183]; NOTCH2NLC (IntAct) [PMID 32296183]; PIK3CA (IntAct/BioGRID) [PMID 28514442, 33961781]; PIK3CB (IntAct/BioGRID) [PMID 28514442, 33961781]; TAOK2 (IntAct/BioGRID) [PMID 28514442, 33961781].